# GO0060452 positive regulation of cardiac muscle contraction

Organism: Mus musculus
Source: miEAA, miRWalk GO mature

microRNAs (4):
mmu-miR-122-5p mmu-miR-297a-5p mmu-miR-425-5p mmu-miR-9-5p
